Organism: Homo sapiens
Source: Harmonizome dataset DisGeNET Gene-Disease Associations
Set type: disease
Association: gene-disease associations curated from genetic association studies
Measurement: genetic association by data aggregation from genome-wide association and other genetic association studies

Genes (13):
- NKX2-1 (NK2 homeobox 1)
- KCNA5 (potassium voltage-gated channel subfamily A member 5)
- TBP (TATA-box binding protein)
- MBIP (MAP3K12 binding inhibitory protein 1)
- CACNA1A (calcium voltage-gated channel subunit alpha1 A)
- PAX9 (paired box 9)
- GCH1 (GTP cyclohydrolase 1)
- SGCE (sarcoglycan epsilon)
- PNKP (polynucleotide kinase 3'-phosphatase)
- ADCY5 (adenylate cyclase 5)
- KCNA6 (potassium voltage-gated channel subfamily A member 6)
- TTF1 (transcription termination factor 1)
- CACNA2D2 (calcium voltage-gated channel auxiliary subunit alpha2delta 2)

Gene list: Benign Hereditary Chorea
Link: https://www.disgenet.org/browser/0/1/0/C0393584
